Organism: Homo sapiens
Source: RegNetwork

Targets (4):
POLR2A, POLR2C, POLR2G, POLR2E

Regulator: POLR2F (RNA polymerase II, I and III subunit F)
